# proline import across plasma membrane

Organism: Pseudomonas aeruginosa PAO1
Source: Gene Ontology annotations
Aspect: biological process
Evidence codes: IBA biological aspect of ancestor

The directed movement of proline from outside of a cell into the cytoplasmic compartment.

Genes annotated directly (1):
- PA5530 (MFS dicarboxylate transporter): involved in, IBA

Identifier: GO:1905647
Synonyms: proline import into cell
Parent terms: is a proline transmembrane transport; is a amino acid import across plasma membrane
